Phenotype: abnormal mammary gland morphology
Species: Mus musculus
Database: Mouse Genome Informatics, Mammalian Phenotype annotations of single-gene genotypes
Description: any structural anomaly of the compound, alveolar and apocrine accessory gland of the skin of mammals that secretes milk
Identifier: MP:0000627
Synonyms: abnormal glandula mammaria morphology; abnormal lactiferous gland morphology; abnormal mammary glands
Parent terms: is a abnormal skin adnexa morphology; is a abnormal apocrine gland morphology
Child terms with annotated genes: abnormal mammary gland development (126); mammary gland hyperplasia (9); mammary gland hypoplasia (2); abnormal milk composition (23); abnormal nipple morphology (8); abnormal mammary gland epithelium morphology (74); abnormal mammary gland lobule morphology (29); abnormal mammary gland connective tissue morphology (1); decreased mammary gland tumor incidence (1); increased mammary gland tumor incidence (39); abnormal inguinal mammary gland morphology (1); abnormal thoracic mammary gland morphology (1); abnormal mammary gland number (7); pale mammary gland (1); abnormal mammary gland stroma morphology (2); abnormal mammary gland sensory innervation pattern (3)

Genes whose perturbation gives this phenotype (41):
- Alkbh1 (alkB homolog 1, histone H2A dioxygenase): Alkbh1<tm1b(EUCOMM)Hmgu>/Alkbh1<+>
- Atg7 (autophagy related 7): Atg7<em1(IMPC)Ccpcz>/Atg7<+>
- Brca1 (breast cancer 1, early onset): Brca1<tm4Cxd>/Brca1<tm4Cxd> PMID:16943438
- Btn1a1 (butyrophilin, subfamily 1, member A1): Btn1a1<tm1Ihm>/Btn1a1<tm1Ihm> PMID:15226505; Btn1a1<tm2Ihm>/Btn1a1<tm2Ihm> PMID:15226505
- Cav1 (caveolin 1, caveolae protein): Cav1<tm1Mls>/Cav1<tm1Mls> PMID:11739396; Cav1<tm1Mls>/Cav1<tm1Mls> PMID:19342371
- Cdh3 (cadherin 3): Cdh3<tm1Hyn>/Cdh3<tm1Hyn> PMID:9362520
- Cdkn2c (cyclin dependent kinase inhibitor 2C): Cdkn2c<tm1Yxi>/Cdkn2c<tm1Yxi> PMID:22777348
- Cfap161 (cilia and flagella associated protein 161): Cfap161<em1(IMPC)Ccpcz>/Cfap161<em1(IMPC)Ccpcz>
- Dop1a (DOP1 leucine zipper like protein A): Dop1a<em1(IMPC)Tcp>/Dop1a<em1(IMPC)Tcp>
- Egfr (epidermal growth factor receptor): Egfr<wa2>/Egfr<wa2> PMID:7533293
- Enpp1 (ectonucleotide pyrophosphatase/phosphodiesterase 1): Enpp1<em1(IMPC)Ccpcz>/Enpp1<em1(IMPC)Ccpcz>
- Fam120c (family with sequence similarity 120, member C): Fam120c<em1(IMPC)Ccpcz>/Fam120c<em1(IMPC)Ccpcz>
- Fam227b (family with sequence similarity 227, member B): Fam227b<em1(IMPC)Ccpcz>/Fam227b<em1(IMPC)Ccpcz>
- Fbxw20 (F-box and WD-40 domain protein 20): Fbxw20<em1(IMPC)Ccpcz>/Fbxw20<em1(IMPC)Ccpcz>
- Fnip1 (folliculin interacting protein 1): Fnip1<em1(IMPC)Ccpcz>/Fnip1<+>
- Foxb1 (forkhead box B1): Foxb1<tm1Lby>/Foxb1<tm1Lby> PMID:11170346
- Frmd3 (FERM domain containing 3): Frmd3<em1Zhaj>/Frmd3<em1Zhaj> PMID:38959315
- G2e3 (G2/M-phase specific E3 ubiquitin ligase): G2e3<em1(IMPC)Tcp>/G2e3<em1(IMPC)Tcp>
- Gak (cyclin G associated kinase): Gak<em1(IMPC)Ccpcz>/Gak<+>
- Golt1b (golgi transport 1B): Golt1b<tm1b(EUCOMM)Wtsi>/Golt1b<tm1b(EUCOMM)Wtsi>
- Gpat4 (glycerol-3-phosphate acyltransferase 4): Gpat4<Gt(DTM030)Byg>/Gpat4<Gt(DTM030)Byg> PMID:16449762
- Hormad2 (HORMA domain containing 2): Hormad2<em1(IMPC)Ccpcz>/Hormad2<em1(IMPC)Ccpcz>
- Hr (Hr, lysine demethylase and nuclear receptor corepressor): Hr<hr>/Hr<hr>
- Htatip2 (HIV-1 Tat interactive protein 2): Htatip2<tm1Hx>/Htatip2<tm1Hx> PMID:14695192
- Inhbb (inhibin beta-B): Inhbb<tm1Jae>/Inhbb<tm1Jae> PMID:8125256
- Lalba (lactalbumin, alpha): Lalba<tm1Jvt>/Lalba<tm1Jvt> PMID:8022817; Lalba<tm1Jvt>/Lalba<+> PMID:8022817
- Mir31 (microRNA 31): Mir31<em1Nju>/Mir31<em1Nju> PMID:29051494
- Mrtfa (myocardin related transcription factor A): Mrtfa<tm1Swm>/Mrtfa<tm1Swm> PMID:16847333
- Neat1 (nuclear paraspeckle assembly transcript 1 (non-protein coding)): Neat1<tm1.1Shna>/Neat1<tm1.1Shna> PMID:25316907
- Nxn (nucleoredoxin): Nxn<tm1b(EUCOMM)Wtsi>/Nxn<+>
- Prl (prolactin): Prl<tm1Hmn>/Prl<tm1Hmn> PMID:9384572
- Prokr2 (prokineticin receptor 2): Prokr2<tm1Api>/Prokr2<tm1Api> PMID:16537498
- Rnft1 (ring finger protein, transmembrane 1): Rnft1<em1(IMPC)Ccpcz>/Rnft1<em1(IMPC)Ccpcz>
- Sack1h (scaffolding CK1 anchoring protein H): Fam83h<em1(IMPC)Ccpcz>/Fam83h<em1(IMPC)Ccpcz>
- Sbspon (somatomedin B and thrombospondin, type 1 domain containing): Sbspon<em1(IMPC)Ccpcz>/Sbspon<em1(IMPC)Ccpcz>
- Sirt1 (sirtuin 1): Sirt1<tm1.1Ygu>/Sirt1<tm1.1Ygu> PMID:17201918
- Stat6 (signal transducer and activator of transcription 6): Stat6<tm1Gru>/Stat6<tm1Gru> PMID:22588720
- Sult1a1 (sulfotransferase family 1A, phenol-preferring, member 1): Sult1a1<em1(IMPC)Ccpcz>/Sult1a1<em1(IMPC)Ccpcz>
- Tmem237 (transmembrane protein 237): Tmem237<tm1b(EUCOMM)Hmgu>/Tmem237<+>
- Trim13 (tripartite motif-containing 13): Trim13<em1(IMPC)Tcp>/Trim13<em1(IMPC)Tcp>
- Zfp157 (zinc finger protein 157): Zfp157<Gt(XC356)Byg>/Zfp157<Gt(XC356)Byg> PMID:22588720

Further genes annotated to more specific terms (166):
Rnf8, Pinx1, Mdm2, Il6, Ncoa3, Cat, Mirc19, Neo1, Ptprf, Ahr, Bhlha15, Agap2, Dgat1, Tom1l2, B4galt1, Slc30a2, Rln1, Mybl1, Tbx3, Trp63, Gli3, Gal, Net1, Olfm1, S100a4,
Mir193b, Csn1s1, Gt(ROSA)26Sor, Lrp4, Hras, Igfbp7, Afap1, Csn2, Actb, Socs5, Ddr1, Trim62, Akt1, Gsn, Arhgap5, Mcm4, Stk3, Bcl2l11, Ube3a, Chuk, Gpx7, Oas2, Sfn, Pgr, Crebrf,
Tgfb1i1, Thrsp, Csf1, Men1, Fbxo4, Anpep, Trp53, Ar, Etv4, Cd44, Xiap, Lep, Aebp1, Wap, Cbl, Rint1, Tnfaip3, Csn3, Cebpb, Apc, Lzts1, Ttc9, Kdm5b, Prlr, Msh2,
Smarca4, Hpse, Erbb3, Slit2, Ntn1, Skil, Ccne1, Rxfp1, Msx2, Jchain, Plin2, Cuzd1, Rb1, Itga2, Fgf10, Bap1, Robo1, Nf2, Bsx, Cebpd, Lao1, Becn1, Ccnd1, Nbn, Cyp7b1,
Dkc1, Npy4r, Il4, Lbh, Il6st, Nrg3, Foxa1, Nme1, Cited1, Med1, Bdnf, Tcf7, Timp3, Phb1, Mtdh, Lef1, Slc30a4, Esr2, Elf5, Prdx1, Tnfsf11, Csf1r, Hoxc6, Pin1, Neurl1a,
Gprc6a, Areg, Stat1, Ncoa1, Stat5a, Nrg1, Gja1, tp, Ccr10, Etv6, Helq, Stat5b, Dhx35, Edar, Tnfrsf11a, Fzr1, Ntrk2, Mfge8, Bmf, Adam17, Sirt2, Esr1, Plg, Lif, Met,
Oxt, Fgfr2, Pxmp2, Pax3, Sprn, Xdh, Lats1, Nos2, Hprt1, Pten, Kiss1r, Il13, Fkbp4, Map3k14, Brca2, Id2
